Organism: Homo sapiens
Source: Alliance of Genome Resources disease annotations
Evidence codes: IAGP association of genotype and phenotype

Associated genes (1):
- ASXL3 (ASXL transcriptional regulator 3): implicated, IAGP

Disease: Bainbridge-Ropers syndrome
A syndrome that is characterized by delayed psychomotor development, severe intellectual disability with poor or absent speech, hypotonia, feeding difficulties, poor growth, and dysmorphic facial features and that has material basis in heterozygous mutation in the ASXL3 gene on chromosome 18q12.
Identifier: DOID:0080893
Synonyms: ASXL3-RELATED CONDITION; ASXL3-related disorder; BRPS; SEVERE FEEDING DIFFICULTIES-FAILURE TO THRIVE-MICROCEPHALY DUE TO ASXL3 DEFICIENCY SYNDROME
Parent terms: is a autosomal dominant disease; is a syndrome; is a Growth Disorders; is a Developmental Disabilities; is a Psychomotor Disorders
